regulation of microtubule nucleation
Rattus norvegicus, Gene Ontology annotations

Any process that modulates the rate, frequency or extent of microtubule nucleation. Microtubule nucleation is the 'de novo' formation of a microtubule, in which tubulin heterodimers form metastable oligomeric aggregates, some of which go on to support formation of a complete microtubule. Microtubule nucleation usually occurs from a specific site within a cell.

Identifier: GO:0010968
Parent terms: is a regulation of microtubule polymerization
Regulates: regulates microtubule nucleation
Child terms with annotated genes: positive regulation of microtubule nucleation (8); negative regulation of microtubule nucleation (1)
Aspect: biological process
Evidence codes: ISO sequence orthology; ISS sequence or structural similarity

Genes annotated directly (2):
- Eml2 (EMAP like 2): involved in, ISS; ISO
- Nme7 (NME/NM23 family member 7): involved in, ISO

Further genes annotated to more specific terms (9):
Arhgef7, Ckap5, Dctn1, Git1, Hspa1a, Hspa1b, Mecp2, Pak1, Pde4dip
